GO term: acetolactate synthase activity
Species: Schizosaccharomyces pombe
Database: Gene Ontology annotations
Description: Catalysis of the reaction: H+ + 2 pyruvate = (2S)-2-acetolactate + CO2. Can also convert 2-oxobutanoate and pyruvate to (S)-2-ethyl-2-hydroxy-3-oxobutanoate.
Identifier: GO:0003984
Parent terms: is a transketolase or transaldolase activity
Aspect: molecular function
Evidence codes: IBA biological aspect of ancestor; IDA direct assay; IEA electronic annotation; IGI genetic interaction

Genes annotated directly (1):
- ilv1 (acetolactate synthase catalytic subunit): enables, IDA PMID:4698210; IDA PMID:4821071; IGI with UniProtKB:P07342 PMID:8299177; IEA; 1 more
